GO term: phosphatase regulator activity
Species: Mus musculus
Database: Gene Ontology annotations
Description: Binds to and modulates the activity of a phosphatase, an enzyme which catalyzes of the removal of a phosphate group from a substrate molecule.
Identifier: GO:0019208
Parent terms: is a enzyme regulator activity
Child terms with annotated genes: phosphatase activator activity (30); phosphatase inhibitor activity (52); protein phosphatase regulator activity (103)
Aspect: molecular function
Evidence codes: IBA biological aspect of ancestor; IDA direct assay; IEA electronic annotation; ISO sequence orthology; ISS sequence or structural similarity; TAS traceable author statement

Genes annotated directly (7):
- Bmp2k (BMP2 inducible kinase): enables, IDA PMID:11500515; IBA
- Igbp1b (immunoglobulin (CD79A) binding protein 1b): enables, TAS PMID:10491115
- Ppp1r12a (protein phosphatase 1, regulatory subunit 12A): enables, IEA; ISS; ISO
- Ppp1r12b (protein phosphatase 1, regulatory subunit 12B): enables, IEA
- Ppp1r12c (protein phosphatase 1, regulatory subunit 12C): enables, IEA
- Sbf1 (SET binding factor 1): enables, IEA
- Sbf2 (SET binding factor 2): enables, IDA PMID:16399794; IEA

Further genes annotated to more specific terms (110):
Ppp1r1c, Uri1, Ppp1r17, Ppp2r3a, Ppp4r1, Csnk2a1, Hsp90ab1, Ankrd28, Wbp11, Arpp19, Cabin1, Ppp4r3c1, Ppp2r1a, Tprn, Tmem225, Ppp1r15a, Igfbp2, Rcan2, Bmp2, Styxl1, Ppp1r10, Rcan3, Ppp2r5b, Ppp1r26, Calm3,
Ppp4r2, Gtf2f1, Ppp1r7, Plek, Siglech, Styx, Cdca2, Ppp4r4, Ensa, Ppp1r15b, Ppp3r2, Anp32e, Tiprl, Ppp2r1b, Pabir2, Bod1, Ppp1r1a, Ppp4r3c2, Itga1, Ppp1r9b, Lgals3, Ppp2r2d, B3gat3, Slc39a10, Mtmr9,
Ywhae, Lmtk2, Ppp1r2, Tesc, Cnep1r1, Cntrl, Ppp1r14c, Ctnnd1, Ppp6r3, Ppp4r3a, Ppp1r16b, Ppp1r11, Igfbp3, Mgat5, Smtnl1, Myoz1, Ppp1r14bl, Rcan1, Ambra1, Ppp4r3b, Hsp90b1, Cd33, Ppp3r1, Ppp2r5a, Calm2,
Cry2, Ppp2r5e, Gna12, Sirpa, Ppp2r5d, Ppp2r2b, Trir, Ppp6r1, Dmpk, Ppme1, Cmya5, Pabir1, Prr3, Calm1, Ppp2r5c, Pabir3, Ppp1r1b, Ptpa, Cip2a, Ywhab, Ppp1r3b, Vrk3, Ppp2r2a, Ppp1r8, Ppp1r14a,
2810408A11Rik, Ppp1r14b, Ppp2r2c, Ppp1r16a, Phactr4, Ppp1r14d, Igbp1, Ptn, Ppp6r2, Ppp2r3d
